# Rorb (RAR-related orphan receptor beta)

Organism: Mus musculus
Source: RegNetwork

Targets (6):
Gata5, Hlf, Hr, Ncoa3, Nr4a3, Nrip2
